# MP_ABNORMAL_URINE_NITRITE_LEVEL

Organism: Mus musculus
Source: MSigDB 2026.2.Mm, Mammalian Phenotype Ontology

anomaly in the amount of nitrite (NO2-) in the urine; may be suggestive of impaired nitric oxide (NO) release, or of a urinary tract infection

Members (5):
- Bdkrb2 (bradykinin receptor, beta 2)
- Cybb (cytochrome b-245, beta polypeptide)
- Nxph4 (neurexophilin 4)
- P2rx4 (purinergic receptor P2X, ligand-gated ion channel 4)
- Slc14a2 (solute carrier family 14 (urea transporter), member 2)

Exact source: MP:0011740
